Organism: Rattus norvegicus
Source: Gene Ontology annotations
Aspect: molecular function
Evidence codes: IDA direct assay; ISO sequence orthology

Genes annotated directly (5):
- Anxa1 (annexin A1): enables, IDA PMID:10806526; IDA PMID:2969352; ISO
- Ppt1 (palmitoyl-protein thioesterase 1): enables, ISO
- Anxa2 (annexin A2): enables, ISO
- Anxa8 (annexin A8): enables, ISO
- Anxa3 (annexin A3): enables, IDA PMID:2968983

GO term: phospholipase A2 inhibitor activity
Binds to and stops, prevents or reduces the activity of phospholipase A2.
Identifier: GO:0019834
Parent terms: is a phospholipase inhibitor activity
